# Charcot-Marie-Tooth disease type 4B1

Organism: Saccharomyces cerevisiae S288C
Source: Alliance of Genome Resources disease annotations
Evidence codes: IEA electronic annotation

A Charcot-Marie-Tooth disease type 4 that has material basis in mutation in the gene encoding the myotubularin-related protein-2 (MTMR2).

Associated genes (1):
- YMR1 (phosphatidylinositol-3-phosphatase YMR1): implicated via orthology, IEA based on MTMR2 (Hsa), Mtmr2 (Mmu), mtm (Dme)

Identifier: DOID:0110191
Synonyms: autosomal recessive Charcot-Marie-Tooth disease with focally folded myelin sheaths type 4B1; Charcot-Marie-Tooth disease, demyelinating, type 4B1; Charcot-Marie-Tooth disease, type 4B; Charcot-Marie-Tooth neuropathy, type 4B1; CMT4B; CMT4B1
Parent terms: is a Charcot-Marie-Tooth disease type 4; is a autosomal recessive disease
